Organism: Mus musculus
Source: Enrichr library miRTarBase 2017
Set type: experimentally supported targets of a microRNA
Resource: http://mirtarbase.mbc.nctu.edu.tw/

Genes (24):
Abcc9 Arhgef33 Ccdc85b Crtc3 Desi2 Dusp8 Elovl5 Eny2 Frmd4a Hnf1a Itga9 Kcnj2 Nrcam Pde4c Pigh Polr2l Senp5 Srgap2 Synrg Tmem245 Tmem50a Tubal3 Vsnl1 ZNF558

Gene list: mmu-miR-1954
